# activation of protein kinase B activity

Organism: Sus scrofa
Source: Gene Ontology annotations
Aspect: biological process
Evidence codes: ISS sequence or structural similarity

Any process that initiates the activity of the inactive enzyme protein kinase B.

Genes annotated directly (3):
- PPIA (peptidylprolyl isomerase A): involved in, ISS
- FGF1 (fibroblast growth factor 1): involved in, ISS
- MT3 (metallothionein 3): involved in, ISS

Identifier: GO:0032148
Synonyms: protein kinase B activation
Parent terms: is a activation of protein kinase activity
